# TG(24:1(15Z)/22:5(4Z,7Z,10Z,13Z,16Z)/22:5(7Z,10Z,13Z,16Z,19Z))

Organism: Homo sapiens
Source: Harmonizome dataset HMDB Metabolites of Enzymes
Set type: metabolite
Association: protein-metabolite associations by manual literature curation
Measurement: association by literature curation

Genes (34):
APOA1, APOA4, APOA5, APOB, APOC3, APOE, CD36, CEL, CES1, CETP, CPT1A, CPT1B, CPT2, DGAT1, DGAT2, LIPA, LIPC, LIPE, LIPF, LIPG, LPL, MGLL, MOGAT1, MOGAT2, MOGAT3,
MTTP, P4HB, PLB1, PNLIP, PNLIPRP1, PNLIPRP2, PNPLA3, PNPLA4, SLC27A1

Link: http://www.hmdb.ca/metabolites/HMDB52282
